Transcription factor: HEY2 (hes related family bHLH transcription factor with YRPW motif 2)
Species: Homo sapiens
Database: ChEA3 tissue library, adipose
Content: genes co-expressed with the factor in samples of this tissue

Co-expressed genes (300):
EFHC2, RP11-176H8.3, RP11-386M24.4, CTC-338M12.13, RP1-159M24.1, RPL37P23, RPL14P3, RP11-244J10.1, RLIMP2, PPDPFL, HFM1, DPY19L1P2, SHISA7, ABC13-48559800H2.1, FTH1P20, AC006014.8, TIPIN, RP11-402K9.1, PIPSL, TNRC18P1, A2ML1, NEURL1, DPF1, RP11-475C16.1, TMEM17,
CFHR1, HSP90AB3P, CHST6, RP11-73B2.6, BATF2, KLHL4, NRBF2P3, PTGDR, CEACAM3, ZFP2, ATXN7L2, POLR2J4, CYP4F11, CH507-9B2.9, ASTE1, NEDD8-MDP1, RP13-104F24.3, GCOM1, TMEM186, GS1-114I9.3, TRIML2, TTC39A, DMC1, ZNF792, EEF1A1P6,
RP11-452N17.1, RABEPK, RPS23P8, MACROD2, ZNF71, CHRNA7, FAM149A, TIMM8A, FN3K, TUBB2BP1, EEF1AKMT3, DUOX1, TIFA, HERC2P4, ARG2, AC093616.4, SIX3, ANAPC10, PHETA1, ADCY10P1, CRACR2A, CARD16, ALKBH2, RASSF9, CRADD,
TBC1D10C, CMC1, LA16C-306E5.2, ZNF566, TPM3P9, RGPD8, TRMT6, ZNF253, RBM38, PPOX, TOR4A, THEM4, NPM1P14, PGF, CHST15, TESPA1, TMTC4, LCMT1, SFMBT2, CMTM7, RNASEK-C17orf49, CLDN18, HCST, CDCA3, DPPA4,
ZCCHC9, ZNF419, HES7, ZFP30, ZNF444, SFXN2, GOLPH3L, RPS7P4, CCDC152, RYR3, LL22NC03-80A10.6, DCAF12, LINC02210, RAB11FIP4, BCORL1, WDR20, HS3ST1, EPM2A, FAM53C, SLC4A1, SPATA6, MCOLN3, MCM8, C17orf58, PPM1F,
ZCCHC8, AC004386.4, RP11-154D6.2, NME7, RP11-507K12.1, VCF1, RPL36A-HNRNPH2, SETDB2, INTS10, SIRT5, GCA, GALE, YJU2B, DNM1, TM2D1, KAT14, CDK5RAP1, DNAJC18, ANKEF1, ZNF561, CDK8, ANKMY2, USP16, SLITRK2, POLR1F,
LGALSL, ZNF44, AVEN, PEX3, ZNF345, MICU3, HNRNPUL2-BSCL2, TAPBPL, TRIM25, MAD1L1, TMEM203, STARD10, POLR2H, SLC45A4, HECTD2, ING1, CEP89, BMPR1A, YTHDF1, NAA35, TAF12, SLC49A4, ZNF385D, NABP2, CBL,
RHBDD1, CYTH2, ANGEL1, ZNF382, POMT2, PRKRIP1, ANAPC11, CDC23, H3C8, SHQ1, FAUP1, TMEM38B, LRRC37A16P, NFATC2IP, CRNKL1, CCDC9, VPS36, TBXAS1, SNX11, CARD10, NFXL1, AP5B1, CH17-5A7.1, TBC1D5, WBP1L,
UNKL, SLC12A9, GFRA1, GABPB1, ZNF430, MTMR3, ATAD3C, MLYCD, COA8, TGFBRAP1, CTCF, LMLN, ZNF844, KIFBP, ZNF766, UBALD2, TBL1X, NUP62, USP30, TBC1D13, PAAF1, RNF144B, RP11-111M22.2, CERS5, RP11-705C15.2,
NEMF, FBXW2, RUBCN, TMCC3, UBR2, RGMA, CHD8, BKGD, TRIM14, SLC35H1, ABCF3, RAB11FIP1P1, NEDD4L, ZC3H18, UEVLD, CLCN6, CXXC1, FRMD3, MMRN1, SLC37A4, SFT2D1, H2BC6, IFT122, ZNF318, RET,
NOL11, KNOP1, NRGN, IPO11, NPRL3, EMILIN2, LACTB, FDX1, HFE, NUGGC, CPEB2, SEC11A, CTC1, SLC25A37, SPRING1, SCMH1, RGS3, NOL8, ZNF740, EEIG2, GRIPAP1, ZFY, RGS16, H2AX, NOP56,
GIMAP1, C12orf57, IRF3, C1QTNF6, RBBP7, NSA2, MTMR9, SNRPB2, PCDHGA12, ARHGEF17, MLLT3, RLF, EXOC2, MYO10, BMP6, TRAF3, DPP9, FADD, DNAJB6, SPIRE1, GSTM4, ADAMTS18, MARK2, DDX19A, GGA1
